Gene set: maintenance of cell number (GO:0098727)
Species: Danio rerio
Database: FishEnrichr library GO Biological Process GeneRIF Predicted zscore
Set type: genes predicted for the term from their co-expression with genes already linked to it

Genes (88):
ahi1 ajuba aldh1a2 amotl2a ascl1b aspm atp2a1 boc cdh2 cdk1 cdk2 cdkl1 cdon cep72 cetn4 cfap53 col18a1a col2a1b col4a5 col4a6 daw1 dbx1b dcaf7 dla dld
dlx1a dnaaf4 dnd1 drc4 dtnba ednraa ehd1b elavl2 epha4a ephb4b esco2 evx2 fbn3 fgfr2 foxc1a foxj1a frem1b fzd2 fzd7a gbx2 gli1 gli2b gsdf hey1 hgfa
hoxd4a ift54 ift56 igf2bp1 isl2a jam3b kif17 meis1b meis3 myh10 neurog1 notch3 nr2f2 nusap1 otpb pcdh18b pdgfra pitx3 piwil2 plod1a prok2 prpf8 quob rock2a ruvbl2
six1b slc2a10 slit3 smarcc1a sox2 sulf1 sycp1 tfap2a tnnt3a ttk vsx2 wls yap1
